PMC8034723-pone.0248984.s003.xlsx-SARC-lowELF4 Up Genes-Hugo Symbol
Homo sapiens, Enrichr library Rummagene signatures

Study: PMC8034723
Set type: gene sets mined from supplementary tables of open-access papers
Resource: https://rummagene.com/

Labelled up (447):
ABCC12, ABRA, ACP3, ACTN2, ACTN3, ADAD1, ADCYAP1, ADGRB1, ADIG, ADIPOQ, AGTR2, ALDH1A2, ALK, ALOX15, ALPG, ALPI, ALPP, AMPD1, ANGPTL7, ANKRD23, ANKRD34B, AP1M2, APOA4, APOBEC2, APOF,
AQP12A, AQP12B, ARHGAP36, ASB10, ASB15, ATP10B, ATP1A2, ATP1B2, ATP2A1, ATP8A2, B3GALT2, BAIAP3, BARHL1, BARX2, BCAN, BMP3, BMP5, BNIPL, BPIFA1, BRS3, C4BPA, C7, CA10, CA14, CACNA1S,
CADM4, CALB1, CALY, CAMKV, CARTPT, CCDC68, CCN6, CD5L, CDH19, CDHR5, CFAP100, CFC1, CFC1B, CGB1, CGB2, CGB3, CGB5, CGB7, CGB8, CHAD, CHGB, CHRNA4, CHST8, CKM, CLDN10,
CLDN19, CLDN3, CLDN6, CLDN9, CLRN1, CLVS1, CMA1, CMTM5, CNMD, COL11A2, COL2A1, COL9A1, COL9A3, COX6A2, CPA3, CPA6, CPLX2, CRABP1, CRH, CRHR1, CRLF1, CRYGD, CSN1S1, CST6, CT45A1,
CT45A10, CT45A2, CT45A3, CT45A5, CT45A6, CT45A7, CT45A8, CT45A9, CT47A1, CT47A10, CT47A11, CT47A12, CT47A2, CT47A3, CT47A4, CT47A5, CT47A6, CT47A7, CT47A8, CT47A9, CT47B1, CT47C1, CTAG1A, CTAG1B, CTSG,
CUX2, CYTL1, DAZ1, DAZ2, DAZ3, DAZ4, DAZL, DBX1, DCAF8L1, DCAF8L2, DDN, DEFA5, DHH, DHRS7C, DLX2, DMRTB1, DNAH8, DSCAML1, DUSP29, ECEL1, EDN3, EIF4E1B, ELFN2, ENTPD8, ERBB3,
ERVFRD-1, ESPN, ETV4, EVPL, EXTL1, F11, FABP1, FABP7, FAM163B, FBP2, FBXO2, FBXO40, FEZF2, FGF19, FGF23, FGL1, FMR1NB, FOXB1, FOXR2, FTCD, FTH1P19, FTHL17, FXYD3, FZD10, GALNT9,
GAP43, GBX2, GCG, GCGR, GFAP, GFRA3, GJB6, GLI1, GLYATL3, GNAT3, GNG13, GNG3, GNGT1, GPBAR1, GPHA2, GPM6B, GPR22, GPR37L1, GPT, GRIK3, GRIN1, GRIN2C, GRM3, GRM4, GSX1,
GTSF1, HAMP, HAND1, HAPLN2, HBE1, HBQ1, HCRTR2, HEPACAM, HES5, HHIP, HJV, HMGCLL1, HOXD12, HRC, HRH3, HSD3B1, HSD3B2, ICAM5, IGDCC3, IL22, ISM2, ISX, ITGB8, ITIH2, ITIH6,
KCNF1, KCNIP1, KLHL1, KLHL32, KRT74, KRT76, KRTAP26-1, L1TD1, LGR6, LHB, LHX3, LIN28B, LINC02210-CRHR1, LMOD2, LRRC26, LRRC30, LYPD2, MAFA, MAG, MAL, MARCHF11, MB, MC4R, MIA, MMD2,
MNX1, MPZ, MS4A10, MSLN, MT3, MUC17, MUC21, MUSTN1, MYADML2, MYBPC1, MYH2, MYH4, MYH6, MYH7, MYL1, MYL11, MYL2, MYL3, MYL7, MYMK, MYOT, MYOZ1, NCAN, NEB, NEU4,
NEUROD2, NEUROD4, NKAIN4, NKX1-2, NKX2-3, NKX2-4, NKX6-2, NOS1, NOXO1, NPB, NPPB, NPPC, NPW, NRAP, NTNG2, NXPH1, OLFM3, OLIG2, OR10P1, OR2AK2, OR2Y1, OR52E4, OR6B2, OR6C2, OR6C3,
OR6C70, OR6C74, OTOP3, OTP, OTX2, PADI2, PANX3, PAPPA2, PAX2, PCK1, PDCL2, PDYN, PEBP4, PFN3, PHOX2B, PIWIL1, PLA2G4E, PLCH2, PLEKHB1, PLPPR1, PMP2, PNLIPRP1, PNLIPRP2, PNMA5, PNMT,
POU3F1, PPP1R27, PPP1R3A, PRAP1, PRLHR, PRR35, PRSS33, PTGDS, PTH1R, PYGM, RASGEF1C, RBBP8NL, RBM46, RBP2, REN, RERGL, RFX6, RGS6, RLBP1, RPL3L, S100B, S100G, SAA1, SAA2, SACK1F,
SCG3, SCN7A, SCRT2, SCTR, SELENOV, SFRP5, SHANK2, SHC4, SHH, SHISA2, SHISA7, SHISA9, SI, SLC26A3, SLC36A2, SLC4A1, SLC5A8, SLC6A13, SLC6A3, SLC7A10, SLCO1A2, SLCO1C1, SLN, SMTNL1, SNORC,
SNTG2, SOHLH1, SOSTDC1, SOX1, SOX10, SOX14, SOX3, SPATA31A1, SPATA31A3, SPATA31A5, SPATA31A6, SPATA31A7, SPATA31C1, SPATA31C2, SPATA31E1, SPHKAP, SPX, SPZ1, SST, SYT13, SYT8, TAAR6, TAC1, TAC3, TCAP,
TGM3, THBS4, TMEM190, TMEM196, TMOD4, TMPRSS5, TNMD, TNNC1, TNNI1, TNNI2, TNNI3, TNNT1, TNNT2, TNP1, TOX3, TPH2, TPSAB1, TPSB2, TRARG1, TRDN, TRIM54, TRIM60, TRPV6, TTN, TTYH1,
TUBA3C, TUBA3D, UCN3, UNC13A, UNCX, UPK3B, UTF1, VGF, VSTM2B, VWDE, XIRP2, XKR4, XKR7, YBX2, ZBBX, ZCCHC12, ZCCHC18, ZG16, ZIC2, ZIC5, ZP2, ZSCAN10
